Organism: Homo sapiens
Source: Harmonizome dataset GeneRIF Biological Term Annotations
Set type: biological term
Association: gene-biological term associations from literature-supported statements describing functions of genes
Measurement: association by literature curation

Genes (27):
- AGO2 (argonaute RISC catalytic component 2)
- APP (amyloid beta precursor protein)
- ASCL1 (achaete-scute family bHLH transcription factor 1)
- CAMK4 (calcium/calmodulin dependent protein kinase IV)
- CPEB1 (cytoplasmic polyadenylation element binding protein 1)
- CYFIP1 (cytoplasmic FMR1 interacting protein 1)
- CYFIP2 (cytoplasmic FMR1 interacting protein 2)
- DICER1 (dicer 1, ribonuclease III)
- EEF1A1 (eukaryotic translation elongation factor 1 alpha 1)
- FMR1 (fragile X messenger ribonucleoprotein 1)
- FXR1 (FMR1 autosomal homolog 1)
- FXR2 (FMR1 autosomal homolog 2)
- HNRNPC (heterogeneous nuclear ribonucleoprotein C)
- HOXB8 (homeobox B8)
- KIF3C (kinesin family member 3C)
- MIR196A1 (microRNA 196a-1)
- MIR196A2 (microRNA 196a-2)
- NOS1 (nitric oxide synthase 1)
- NUCLEOLIN (nucleolin multifunctional protein)
- NUFIP2 (nuclear FMR1 interacting protein 2)
- PARG (poly(ADP-ribose) glycohydrolase)
- PRMT1 (protein arginine methyltransferase 1)
- RCAN1 (regulator of calcineurin 1)
- SMN1 (survival of motor neuron 1, telomeric)
- STAU1 (staufen double-stranded RNA binding protein 1)
- TARDBP (TAR DNA binding protein)
- TXNRD1 (thioredoxin reductase 1)

Gene list: fmrp
